Drosophila lini: curated Gene Ontology annotations
Source: UniProt-GOA
Evidence codes: ISS sequence or structural similarity

alpha-amylase activity (molecular function, GO:0004556)
- Amyrel (Alpha-amylase-related protein): enables, ISS
